Organism: Homo sapiens
Source: miEAA, HMDD precursor

microRNAs (6):
- hsa-mir-21
- hsa-mir-29a
- hsa-let-7a-5p
- hsa-mir-208a
- hsa-mir-206
- hsa-mir-200c

microRNA set: Vascular Hypertrophy
